aortic valve disease
Rattus norvegicus, Rat Genome Database disease ontology annotations

A heart valve disease that is located in the aortic valve.

Identifier: DOID:62
Synonyms: aortic heart disease; aortic valve disorder; aortic valvular heart disease; aortic valvular heart disorder
Parent terms: is a heart valve disease; is a aortic disease
Child terms with annotated genes: bicuspid aortic valve disease (58); aortic valve stenosis (295); aortic valve insufficiency (22)
Further genes annotated only to more specific terms: 332
Evidence codes: ISO sequence orthology; ISS sequence or structural similarity

Genes annotated directly (3):
- Gata5 (GATA binding protein 5): ISO from ClinVar PMID:25741868
- Gpx3 (glutathione peroxidase 3): ISO PMID:32674273
- Notch1 (notch receptor 1): ISO from ClinVar PMID:15472075

Genes annotated directly: ISS from MouseDO (6):
- Eln (elastin)
- Hey2 (hes-related family bHLH transcription factor with YRPW motif 2)
- Nos3 (nitric oxide synthase 3)
- Egfr (epidermal growth factor receptor)
- Adamts19 (ADAM metallopeptidase with thrombospondin type 1 motif, 19)
- Rbpj (recombination signal binding protein for immunoglobulin kappa J region)
